GO term: isoleucyl-tRNA aminoacylation
Species: Saccharomyces cerevisiae S288C
Database: Gene Ontology annotations
Description: The process of coupling isoleucine to isoleucyl-tRNA, catalyzed by isoleucyl-tRNA synthetase. The isoleucyl-tRNA synthetase is a class-I synthetase. The activated amino acid is transferred to the 2'-OH group of a isoleucine-accetping tRNA. The 2'-O-aminoacyl-tRNA will ultimately migrate to the 3' position via transesterification.
Identifier: GO:0006428
Parent terms: is a tRNA aminoacylation for protein translation
Aspect: biological process
Evidence codes: IBA biological aspect of ancestor; IDA direct assay; IEA electronic annotation; ISA sequence alignment

Genes annotated directly (2):
- ILS1 (isoleucine--tRNA ligase ILS1): involved in, IDA PMID:782885; IEA; IBA
- ISM1 (isoleucine--tRNA ligase ISM1): involved in, IEA; IBA; ISA PMID:7607232
